# cystinuria

Organism: Drosophila melanogaster
Source: Alliance of Genome Resources disease annotations
Evidence codes: IEA electronic annotation

An amino acid metabolic disorder that involves the formation of cystine stones in the kidneys, ureter, and bladder.

Associated genes (11):
- Mal-A2 (Maltase A2): implicated via orthology, IEA based on SLC3A1 (Hsa); IEA based on SLC3A1 (Hsa), Slc3a1 (Mmu)
- Mal-A5 (Maltase A5): implicated via orthology, IEA based on SLC3A1 (Hsa); IEA based on SLC3A1 (Hsa), Slc3a1 (Mmu)
- sbm (sobremesa): implicated via orthology, IEA based on SLC7A9 (Hsa), Slc7a9 (Mmu)
- Mal-A3 (Maltase A3): implicated via orthology, IEA based on SLC3A1 (Hsa), Slc3a1 (Mmu); IEA based on SLC3A1 (Hsa)
- Mal-A1 (Maltase A1): implicated via orthology, IEA based on SLC3A1 (Hsa); IEA based on SLC3A1 (Hsa), Slc3a1 (Mmu)
- Mal-A7 (Maltase A7): implicated via orthology, IEA based on SLC3A1 (Hsa), Slc3a1 (Mmu); IEA based on SLC3A1 (Hsa)
- Mal-A6 (Maltase A6): implicated via orthology, IEA based on SLC3A1 (Hsa); IEA based on SLC3A1 (Hsa), Slc3a1 (Mmu)
- Mal-A4 (Maltase A4): implicated via orthology, IEA based on SLC3A1 (Hsa), Slc3a1 (Mmu); IEA based on SLC3A1 (Hsa)
- Mal-B2 (Maltase B2): implicated via orthology, IEA based on SLC3A1 (Hsa); IEA based on SLC3A1 (Hsa), Slc3a1 (Mmu)
- Mal-B1 (Maltase B1): implicated via orthology, IEA based on SLC3A1 (Hsa), Slc3a1 (Mmu); IEA based on SLC3A1 (Hsa)
- Mal-A8 (Maltase A8): implicated via orthology, IEA based on SLC3A1 (Hsa); IEA based on SLC3A1 (Hsa), Slc3a1 (Mmu)

Further genes annotated to more specific terms (1):
- CG10947 (uncharacterized protein)

Identifier: DOID:9266
Synonyms: CSNU; CSNU1; CSNU3; cystinurias; SLC3A1-RELATED CONDITION
Parent terms: is a urolithiasis; is a ureteral disease; is a bladder disease; is a Renal Aminoacidurias; is a amino acid metabolic disorder
Child terms with annotated genes: hypotonia-cystinuria syndrome (1)
